Organism: Drosophila melanogaster
Source: Gene Ontology annotations
Aspect: biological process
Evidence codes: IDA direct assay; IGI genetic interaction; IMP mutant phenotype

Genes annotated directly (12):
- egg (eggless): involved in, IGI with Panx PMID:26494711
- Lhr (Lethal hybrid rescue): involved in, IMP PMID:24239514; IMP PMID:24651406
- Hmr (Hybrid male rescue): involved in, IMP PMID:24239514; IMP PMID:24651406
- ash1 (absent, small, or homeotic discs 1): involved in, IMP PMID:37169594
- Set2 (SET domain containing 2): involved in, IMP PMID:37169594
- Panx (Panoramix): involved in, IDA PMID:26494711
- piwi (P-element induced wimpy testis): involved in, IMP PMID:26494711
- NSD (Nuclear receptor binding SET domain protein): involved in, IMP PMID:37169594
- mute (muscle wasted): involved in, IGI with wge PMID:27145109
- Hmt4-20 (Histone methyltransferase 4-20): involved in, IMP PMID:19412177
- Mt2 (Methyltransferase 2): involved in, IMP PMID:19412177
- wge (winged eye): involved in, IMP PMID:27145109

Further genes annotated to more specific terms (20):
- arx (asterix)
- CoRest (CoRest)
- ctp (cut up)
- HDAC1 (Histone deacetylase 1)
- lncRNA:flam (flamenco)
- lwr (lesswright)
- mael (maelstrom)
- MEP-1 (MEP-1)
- Mi-2 (Mi-2)
- nxf2 (nuclear RNA export factor 2)
- Nxt1 (NTF2-related export protein 1)
- Pcf11 (Pcf11 cleavage and polyadenylation factor subunit)
- Setx (Senataxin)
- sov (small ovary)
- Su(var)2-10 (Suppressor of variegation 2-10)
- Su(var)205 (Suppressor of variegation 205)
- Su(var)3-3 (Suppressor of variegation 3-3)
- Sumo (Small ubiquitin like modifier)
- Ulp1 (Ulp1)
- wde (windei)

GO term: transposable element silencing by heterochromatin formation
A transposable element silencing mechanism involving heterochromatin assembly. Heterochromatin is a chromatin conformation that is refractory to transcription.
Identifier: GO:0141005
Parent terms: is a transposable element silencing; is a constitutive heterochromatin formation
Child terms with annotated genes: transposable element silencing by piRNA-mediated heterochromatin formation (23)
